Organism: Drosophila melanogaster
Source: Alliance of Genome Resources curated wild-type expression

Genes expressed here (4):
- Oamb (Octopamine receptor in mushroom bodies): (adult stage, in situ reporter) PMID:32060912
- Octalpha2R (alpha2-adrenergic-like octopamine receptor): (adult stage, in situ reporter) PMID:32060912
- Octbeta2R (Octopamine beta2 receptor): (adult stage, in situ reporter) PMID:32060912
- Tdc2 (Tyrosine decarboxylase 2): (adult stage, in situ reporter) PMID:19235225

Structure: octopaminergic VL neuron
Octopaminergic neuron of the VL cluster, whose cell body is located between the antennal lobe and the ventrolateral protocerebrum of the adult brain. This neuron sends a process to the subesophageal zone where it crosses the midline. Bilateral ramifications arborize in the antennal lobes and the gnathal ganglion. On the ipsilateral side, ramifications extend to the inferior lateral and ventrolateral protocerebra. A descending axon diverges from the main neurite medial to the antennal nerve. Two different subtypes can be distinguished, which differ on the projection pattern of this descending neurite: OA-VL1 and OA-VL2. There are two neurons per cluster (Busch et al., 2009).
Identifier: FBbt:00110164
Synonyms: OA-VL; ventrolateral protocerebrum octopaminergic neuron
Parent terms: is a descending neuron of the outside anterior cluster; is a adult octopaminergic neuron
